Transcription factor: KCMF1 (potassium channel modulatory factor 1)
Species: Homo sapiens
Database: ChEA3 tissue library, innate immunity
Content: genes co-expressed with the factor in samples of this tissue

Co-expressed genes (300):
CEBPB, STX4, MAFK, ARL8A, RHEB, TPRA1, PLEKHM2, RALA, RAB35, METRNL, GLA, STK40, CHMP4B, ARL8B, TNIP2, NFKBIB, TDP2, PSMC1, ELL2, DVL1, CC2D1B, PPP2R2D, ZFYVE28, SPHK1, CH507-9B2.9,
LACTB, PRKAG2, CTSZ, ZNF787, YRDC, SMS, RIOX1, MAP2K3, EMD, MOB2, TOM1, SNX9, NPC2, FTL, HPS6, PPIF, ATG4D, C8orf76, GNPTG, IER3, RNF185, OSGIN1, WI2-1896O14.1, LEMD2, C11orf68,
RABGEF1, MSANTD3, RUFY1, NFKBIE, EMP3, RING1, PIK3R5, ZBTB22, SNF8, TMEM51, IKBKG, RP11-443P15.2, PLK3, ETF1, SDF4, AGAP3, SRC, TESK1, LAMP1, STX3, ZNF513, ATP6V1H, ZNF598, VAV1, ALYREF,
SERTAD1, PITPNA, RILP, E2F6, DNAJC25-GNG10, BTBD6, PNP, UBE2Q1, NTAN1, ADRM1, CAPNS1, MMP19, TLNRD1, AP5Z1, GPR137B, EIF1B, TAF13, SLC10A3, MAFG, PDE4DIP, CD59, C2orf76, MRGBP, CNOT11, TICAM1,
MAP7D1, TTC4, SMG9, CRLF1, KMO, CD63, SEMA6B, TRMT5, ANXA5, STX5, NINJ1, SQOR, FTH1, HSD17B14, RP1-228P16.1, GPAT4, AMPD3, INSIG1, PPTC7, SLC39A13, MNMIP1, SIRT7, COPRS, EMC10, FIZ1,
ATOSB, UBE2J2, VPS18, MAPK13, GPR68, RELB, SLC43A3, SLC25A33, SAP30BP, PTGR1, PLAUR, SLC66A2, C18ORF21, NFKB2, SMOX, COL23A1, RP11-178C3.1, CPTP, MTCP1, CCNQ, DNASE1L2, PPP1R12C, ACSL5, GPATCH3, LITAF,
EFHD2, USP12, SQSTM1, BAX, LYSET, SCN1B, PBDC1, IRAK1, PSEN1, MEPCE, WTAP, UBE2Q2, CDK9, OGFR, E4F1, MPDU1, TMEM259, PDE4A, C1QA, INF2, RP11-465B22.3, ELMO3, CHST7, COXFA4L3, GMEB2,
SMIM3, NENF, NFE2L2, KCNN4, GLRX2, SMAD7, BAG1, PPP3CC, FAM107B, MSC, TXNDC11, PAX8, MTCH1, BCAP31, EIF1, ABHD12, CSGALNACT2, RP11-2C24.9, CEP170B, SLC52A2, SCAF1, VEGFD, SRXN1, PLEKHO1, ANKLE2,
GSTO1, KEAP1, MCRIP2, NANS, RRP36, RALY, ADAP1, CCL3, MAP1LC3B, DNAJB5, BRI3, PDXK, COQ10B, HEBP1, DOHH, BCL7B, GSDME, USF2, CANT1, EID2, TJP2, ARHGEF10L, PBX4, EPHX1, CTU1,
SACK1G, WBP2, MOB3C, NAA50, SPNS1, ZNF784, RGCC, SAV1, AIFM2, MAP2K2, CTSF, DOLK, MMP24OS, PARVB, PPP1R37, S100A11, PXDC1, ICAM1, MAD2L1BP, SPMIP3, PIM3, DRAM1, RRP1, ST3GAL6, PHLDA2,
PDRG1, ZACN, RNF126P1, EPOP, EHD1, HLX, BCAR3, SBNO2, MUL1, RP11-419C5.2, MGAT2, C6orf47, UBE2D2, FAM50A, PEDS1, ATP6V1B2, MYO9B, ABCD1, HEXA, BLOC1S2, PIR, NCS1, SLC43A2, POMZP3, ZNF653,
VAC14, PSAP, UBE2S, UPP1, FNIP2, BAG3, MB21D2, GRINA, PDGFB, TRIP10, OTUD5, VPS26A, ELL, FZR1, VPS37C, ABHD16B, AC010980.2, UBE2Z, CRYL1, EIF4A1, RNASE1, PHRF1, CH507-9B2.1, IRAK2, TNFRSF1B
